Gene set: pre-mRNA binding
Species: Homo sapiens
Database: Harmonizome dataset GO Molecular Function Annotations 2023
Description: Interacting selectively and non-covalently with pre-messenger RNA (pre-mRNA), an intermediate molecule between DNA and protein that may contain introns and, at least in part, encodes one or more proteins. Introns are removed from pre-mRNA to form a mRNA molecule. (Gene Ontology, GO_0036002)
Link: http://amigo.geneontology.org/amigo/term/GO:0036002
Set type: molecular function
Association: gene-molecular function associations from curated gene annotations
Measurement: association by literature curation

Genes (31):
CELF5, U2AF1, PTBP1, CELF4, DDX5, RNPC3, RBM7, HNRNPA1, HNRNPC, ZRSR2P1, CELF3, SRSF6, TARBP2, U2AF2, SLBP, HNRNPL, HNRNPU, ZRSR2, CELF2, SLU7, PRPF8, PRPF39, RBM24, RBM4, ERI1,
RBM20, CELF1, U2AF1L4, TRA2B, RBM41, RBM22
